Phenotype: decreased circulating insulin level
Species: Rattus norvegicus
Database: Rat Genome Database, Mammalian Phenotype annotations
Description: less than normal levels of insulin in the blood
Identifier: MP:0002727
Synonyms: hypoinsulinaemia; hypoinsulinemia; reduced circulating insulin level
Parent terms: is a abnormal circulating insulin level; is a decreased circulating hormone level

Genes whose perturbation gives this phenotype (2):
- Gja8 (gap junction protein, alpha 8): PMID:27871290
- Tbc1d1 (TBC1 domain family member 1): PMID:28177704
